Gene set: cog7
Species: Homo sapiens
Database: Harmonizome dataset GeneRIF Biological Term Annotations
Description: component of oligomeric golgi complex 7. The protein encoded by this gene resides in the golgi, and constitutes one of the 8 subunits of the conserved oligomeric Golgi (COG) complex, which is required for normal golgi morphology and localization. Mutations in this gene are associated with the congenital disorder of glycosylation type IIe.[provided by RefSeq, May 2010] (NCBI Entrez Gene Database, 91949)
Set type: biological term
Association: gene-biological term associations from literature-supported statements describing functions of genes
Measurement: association by literature curation

Genes (2):
- COG5 (component of oligomeric golgi complex 5)
- COG7 (component of oligomeric golgi complex 7)
